Organism: Mus musculus
Source: Enrichr library KOMP2 Mouse Phenotypes 2022
Set type: genes associated with a phenotype
Resource: https://www.mousephenotype.org/

Genes (176):
Abcb4, Abcg8, Actl6a, Adgrf5, Adgrl4, Agfg2, Anapc7, Ankrd13c, Ap2a1, Ap2a2, Ap4e1, Arhgap30, Arpc1b, Asxl1, Atp11b, Atp13a3, Atp6v1b2, Atp8b1, Baz1a, Bcl2l11, Bcl2l15, Bin2, Bola1, Btf3, Cap2,
Ccdc57, Cct3, Cdk2ap2, Cdkn1b, Cep290, Cert1, Chp1, Clcnkb, Clptm1, Cnppd1, Cog6, Col4a5, Coro1c, Cp, Cplx4, Cpq, Cript, Cxcr2, Ddx46, Dhfr, Dip2b, Dmd, Dnajc13, Dnajc7, Dnm2,
Dop1a, Dtx3, Ebna1bp2, Ecrg4, Efcc1, Eif2b3, Elavl1, Epb41, Eps15, Ercc3, Etaa1, Exd1, Fam135a, Fbxo10, Fcer1g, Fcho2, Fnbp1, Ghrh, Ghrhr, Gimap6, Gnptg, Gpr146, Gpr15, Gsto1, Gtpbp4,
Hdac1, Hemgn, Hmbox1, Hook2, Idh2, Il2ra, Il3ra, Ints3, Ints9, Kat2b, Kbtbd8, Kcne2, Kctd1, Kctd3, Klf14, Lmbrd1, Lpin2, Lsm14b, Mccc2, Mcmbp, Mlx, Mmp11, Mon1b, Mpv17, Mtmr3,
Myl12b, Nell1, Nemp1, Nkg7, Osbp, Pacsin2, Pan3, Pcdhb10, Pepd, Pld3, Plekha5, Plekhm2, Plpp3, Ppie, Ppp1r15a, Ppp2r2b, Prkab1, Prpf39, R3hcc1l, Rab10, Rab11b, Rab3gap1, Rab40c, Rab5a, Rac1,
Rasgrp3, Rhag, Rhd, Rnaseh2a, Rnf10, Rnf214, Scfd1, Secisbp2l, Sepsecs, Setd6, Sgms1, Slc25a21, Slc29a3, Smarce1, Sptb, Sqstm1, Src, Stat1, Stk35, Stox2, Strn4, Stt3b, Stx2, Susd1, Tbc1d9b,
Tenm1, Tent5c, Tfrc, Tlk1, Tmprss6, Tomm22, Tomm40, Tpcn1, Traf3ip3, Trappc10, Trappc9, Txndc11, Txnl1, Ubn2, Uckl1, Unk, Usp21, Usp24, Vsig4, Wdr41, Wdr47, Wee1, Zc3h7a, Zfyve26, Zmynd8,
Zswim1

Gene list: Decreased Mean Corpuscular Hemoglobin (MP:0005562)
